Organism: Homo sapiens
Source: GenCC gene-disease validity submissions

Genes (2):
- NPPA (natriuretic peptide A): supportive (autosomal dominant, Orphanet) PMID:23275345
- SCN5A (sodium voltage-gated channel alpha subunit 5): supportive (autosomal dominant, Orphanet) PMID:12522116

Disease: atrial standstill
Identifier: MONDO:0015281
